Factor: KDM2B (lysine demethylase 2B)
Organism: Homo sapiens
Source: GTRD 20.06 (part 4 of 7)
Method: at least one ChIP-seq meta-cluster of the factor in the promoter, -1000 to +100 bp from the transcription start site

Bound genes, continued:
ENSG00000280046, ENSG00000280122, ENSG00000280129, ENSG00000280132, ENSG00000280152, ENSG00000280161, ENSG00000280163, ENSG00000280168, ENSG00000280177, ENSG00000280186, ENSG00000280187, ENSG00000280194, ENSG00000280211, ENSG00000280212, ENSG00000280233, ENSG00000280254, ENSG00000280262, ENSG00000280277, ENSG00000280287, ENSG00000280303, ENSG00000280304, ENSG00000280326, ENSG00000280331, ENSG00000280335, ENSG00000280367,
ENSG00000280412, ENSG00000280414, ENSG00000280417, ENSG00000280426, ENSG00000280440, ENSG00000280530, ENSG00000280571, ENSG00000280607, ENSG00000280671, ENSG00000280717, ENSG00000280734, ENSG00000280778, ENSG00000280852, ENSG00000280893, ENSG00000280916, ENSG00000280987, ENSG00000280991, ENSG00000281010, ENSG00000281273, ENSG00000281295, ENSG00000281311, ENSG00000281348, ENSG00000281359, ENSG00000281501, ENSG00000281620,
ENSG00000281641, ENSG00000281741, ENSG00000281769, ENSG00000281781, ENSG00000281880, ENSG00000281937, ENSG00000282033, ENSG00000282199, ENSG00000282278, ENSG00000282381, ENSG00000282413, ENSG00000282527, ENSG00000282682, ENSG00000282718, ENSG00000282728, ENSG00000282732, ENSG00000282827, ENSG00000282836, ENSG00000282840, ENSG00000282870, ENSG00000282897, ENSG00000282907, ENSG00000282933, ENSG00000282988, ENSG00000282995,
ENSG00000282996, ENSG00000283010, ENSG00000283023, ENSG00000283084, ENSG00000283108, ENSG00000283138, ENSG00000283143, ENSG00000283151, ENSG00000283156, ENSG00000283179, ENSG00000283189, ENSG00000283196, ENSG00000283208, ENSG00000283224, ENSG00000283233, ENSG00000283251, ENSG00000283263, ENSG00000283321, ENSG00000283332, ENSG00000283352, ENSG00000283411, ENSG00000283430, ENSG00000283515, ENSG00000283529, ENSG00000283549,
ENSG00000283563, ENSG00000283580, ENSG00000283590, ENSG00000283602, ENSG00000283619, ENSG00000283635, ENSG00000283663, ENSG00000283686, ENTPD1-AS1, ENTPD2, ENTPD3, ENTPD3-AS1, ENTPD4, ENTPD5, ENTPD6, ENTPD7, ENTPD8, ENTR1, ENTREP1, ENTREP2, ENTREP3, ENY2, EOGT, EOLA1, EOLA1-DT,
EOLA2, EOLA2-DT, EOMES, EP300, EP300-AS1, EP400, EP400P1, EPAS1, EPB41, EPB41L1, EPB41L2, EPB41L3, EPB41L4A, EPB41L4A-DT, EPB41L4B, EPB41L5, EPC1, EPC1-AS1, EPC2, EPCAM, EPCIP-AS1, EPDR1, EPG5, EPHA1, EPHA10,
EPHA2, EPHA3, EPHA4, EPHA5, EPHA5-AS1, EPHA6, EPHA7, EPHA8, EPHB1, EPHB2, EPHB3, EPHB4, EPHB6, EPHX1, EPHX2, EPHX3, EPHX4, EPIST, EPM2A, EPM2A-DT, EPM2AIP1, EPN1, EPN2, EPN2-AS1, EPN3,
EPO, EPOR, EPPK1, EPRS1, EPS15, EPS15L1, EPS8, EPS8L1, EPS8L2, EPSTI1, ERAL1, ERAP1, ERAS, ERBB2, ERBB3, ERBB4, ERBIN, ERC1, ERC2, ERCC1, ERCC2, ERCC3, ERCC4, ERCC5, ERCC6,
ERCC6L, ERCC6L2, ERCC6L2-AS1, ERCC8, EREG, ERF, ERFE, ERG, ERG28, ERGIC1, ERGIC2, ERGIC3, ERH, ERI1, ERI2, ERI3, ERICH1, ERICH3, ERICH4, ERICH5, ERICH6, ERICH6-AS1, ERICH6B, ERLEC1, ERLIN1,
ERLIN2, ERLN, ERMAP, ERMARD, ERMP1, ERN1, ERN2, ERO1A, ERO1B, ERP29, ERP44, ERRFI1, ERV3-1, ERVK3-1, ERVMER34-1, ESAM, ESAM-AS1, ESCO2, ESD, ESF1, ESPL1, ESPN, ESPNL, ESR1, ESR2,
ESRP1, ESRP2, ESRRA, ESRRB, ESRRG, ESS2, ESX1, ESYT1, ESYT2, ESYT3, ETAA1, ETF1, ETFA, ETFB, ETFBKMT, ETFDH, ETFRF1, ETHE1, ETNK1, ETNK1-DT, ETNK2, ETNPPL, ETS1, ETS2, ETV1,
ETV2, ETV3, ETV4, ETV5, ETV6, ETV7, EVA1A, EVA1B, EVA1C, EVC, EVC2, EVI5, EVI5L, EVL, EVPL, EVPLL, EVX1, EVX1-AS, EWSAT1, EWSR1, EXD1, EXD2, EXD3, EXO1, EXO5,
EXOC1, EXOC1L, EXOC2, EXOC3, EXOC3L1, EXOC3L4, EXOC4, EXOC5, EXOC6, EXOC6B, EXOC7, EXOC8, EXOG, EXOSC1, EXOSC2, EXOSC3, EXOSC4, EXOSC5, EXOSC6, EXOSC7, EXOSC8, EXOSC9, EXT1, EXT2, EXTL1,
EXTL2, EXTL3, EXTL3-AS1, EYA1, EYA2, EYA3, EYA4, EZH1, EZH2, EZR, EZR-AS1, F11R, F12, F2R, F2RL1, F2RL3, F3, F5, F7, F8, FA2H, FAABTP, FAAH, FAAP100, FAAP20,
FAAP24, FABP3, FABP5, FABP5P3, FADD, FADS1, FADS2, FADS3, FADS6, FAF1, FAF2, FAH, FAHD1, FAHD2A, FAHD2B, FAIM, FAIM2, FALEC, FAM107B, FAM110A, FAM110B, FAM110C, FAM111A, FAM111A-DT, FAM111B,
FAM114A1, FAM114A2, FAM117A, FAM117B, FAM120A, FAM120AOS, FAM120B, FAM120C, FAM124A, FAM131A, FAM131B, FAM131B-AS2, FAM131C, FAM133A, FAM133B, FAM133GP, FAM135A, FAM135A-AS1, FAM135B, FAM13A, FAM13B, FAM13C, FAM149A, FAM149B1, FAM151B,
FAM151B-DT, FAM153A, FAM153CP, FAM156A, FAM161A, FAM161B, FAM162A, FAM162B, FAM163A, FAM163B, FAM167A, FAM168A, FAM168B, FAM169A, FAM169BP, FAM171A1, FAM171A2, FAM171B, FAM174A, FAM174A-DT, FAM174B, FAM174C, FAM178B, FAM181B, FAM184A,
FAM184B, FAM185A, FAM187A, FAM193A, FAM193B, FAM199X, FAM204A, FAM20A, FAM20B, FAM20C, FAM216A, FAM217A, FAM217B, FAM218A, FAM219A, FAM219B, FAM21EP, FAM220A, FAM221A, FAM221B, FAM222A, FAM222A-AS1, FAM222B, FAM227A, FAM227B,
FAM228B, FAM229A, FAM229B, FAM234A, FAM234B, FAM237B, FAM240C, FAM241B, FAM242A, FAM24B, FAM30A, FAM32A, FAM3A, FAM3B, FAM3C, FAM3D, FAM43A, FAM47E, FAM47E-STBD1, FAM50A, FAM50B, FAM53A, FAM53B, FAM76B, FAM78A,
FAM78B, FAM81A, FAM86B1, FAM86B2, FAM86B2-DT, FAM86B3P, FAM86C1P, FAM86C2P, FAM86DP, FAM86EP, FAM86FP, FAM86GP, FAM86HP, FAM86JP, FAM86KP, FAM86MP, FAM89A, FAM89B, FAM8A1, FAM90A1, FAM91A1, FAN1, FANCA, FANCB, FANCD2,
FANCG, FANCI, FANCL, FANCM, FANK1, FAR1, FAR2, FAR2P2, FARP1, FARP2, FARS2, FARSA, FARSB, FAS, FASN, FASTK, FASTKD1, FASTKD2, FASTKD3, FASTKD4, FASTKD5, FAT1, FAT4, FAU, FAUP4,
FAXC, FBF1, FBH1, FBL, FBLIM1, FBLL1, FBLN1, FBLN2, FBLN5, FBLN7, FBN1, FBN1-DT, FBN2, FBN3, FBP1, FBRS, FBRSL1, FBXL12, FBXL13, FBXL14, FBXL15, FBXL16, FBXL17, FBXL18, FBXL19,
FBXL19-AS1, FBXL2, FBXL20, FBXL3, FBXL4, FBXL5, FBXL6, FBXL7, FBXL8, FBXL9P, FBXO10, FBXO11, FBXO15, FBXO16, FBXO17, FBXO2, FBXO21, FBXO22, FBXO24, FBXO25, FBXO27, FBXO28, FBXO3, FBXO30, FBXO31,
FBXO32, FBXO33, FBXO34, FBXO34-AS1, FBXO36, FBXO38, FBXO39, FBXO4, FBXO41, FBXO42, FBXO43, FBXO44, FBXO45, FBXO46, FBXO47, FBXO48, FBXO5, FBXO6, FBXO7, FBXO8, FBXO9, FBXW11, FBXW2, FBXW4, FBXW5,
FBXW7, FBXW8, FBXW9, FCF1, FCGRT, FCHO1, FCHO2, FCHSD1, FCHSD2, FCMR, FCN2, FCRLB, FCSK, FDFT1, FDPS, FDX1, FDX2, FDXR, FECH, FEM1A, FEM1B, FEM1C, FEN1, FENDRR, FER,
FER1L4, FERMT1, FERMT2, FERMT3, FERRY3, FES, FEV, FEZF1, FEZF1-AS1, FEZF2, FFAR4, FGB, FGD1, FGD3, FGD4, FGD5-AS1, FGD5P1, FGD6, FGF1, FGF10, FGF11, FGF12, FGF12-AS2, FGF13, FGF13-AS1,
FGF14, FGF14-AS2, FGF14-IT1, FGF16, FGF18, FGF19, FGF2, FGF20, FGF22, FGF3, FGF4, FGF5, FGF8, FGF9, FGFBP2, FGFR1, FGFR1OP2, FGFR2, FGFR3, FGFR4, FGFRL1, FGGY, FGL2, FGR, FH,
FHAD1, FHDC1, FHIP1A, FHIP1A-DT, FHIP1B, FHIP2A, FHIP2B, FHIT, FHL1, FHL1P1, FHL2, FHL3, FHOD1, FHOD3, FIBCD1, FIBP, FICD, FIG4, FIGN, FIGNL1, FIGNL2-DT, FILIP1L, FIP1L1, FIRRE, FIRRM,
FIS1, FITM2, FIZ1, FJX1, FKBP10, FKBP11, FKBP15, FKBP1A, FKBP1B, FKBP2, FKBP3, FKBP4, FKBP5, FKBP7, FKBP8, FKBP9, FKBPL, FKRP, FKTN, FKTN-AS1, FLCN, FLG-AS1, FLI1, FLII, FLJ13224,
FLJ16779, FLJ30679, FLJ33534, FLJ38576, FLNA, FLNB, FLNC, FLNC-AS1, FLOT1, FLOT2, FLRT2, FLRT2-AS1, FLRT3, FLT1, FLT3, FLT3LG, FLT4, FLVCR1, FLVCR1-DT, FLVCR2, FLYWCH1, FLYWCH1-AS1, FLYWCH2, FMC1, FMC1-LUC7L2,
FMN1, FMN2, FMNL1, FMNL1-AS1, FMNL2, FMNL3, FMO5, FMR1, FMR1-AS1, FN1, FN3K, FN3KRP, FNBP1, FNBP1L, FNDC1, FNDC1-AS1, FNDC10, FNDC11, FNDC3A, FNDC3B, FNDC4, FNDC5, FNIP1, FNIP2, FNTA,
FNTB, FO704657.1, FOCAD, FOCAD-AS1, FOLH1, FOS, FOSB, FOSL1, FOSL2, FOXA1, FOXA2, FOXA3, FOXB1, FOXB2, FOXC1, FOXC2, FOXD1, FOXD3, FOXD3-AS1, FOXD4, FOXE1, FOXF1, FOXF2, FOXG1, FOXI2,
FOXI3, FOXJ1, FOXJ2, FOXJ3, FOXK1, FOXK2, FOXL1, FOXL2, FOXL2NB, FOXM1, FOXN2, FOXN3, FOXN3-AS1, FOXN4, FOXO1, FOXO1B, FOXO3, FOXO4, FOXP1, FOXP2, FOXP3, FOXP4, FOXP4-AS1, FOXQ1, FOXR1,
FOXRED1, FOXRED2, FP565171.1, FPGS, FPGT, FPGT-TNNI3K, FRA10AC1, FRAS1, FRAT1, FRAT2, FREM3, FREY1, FRG1, FRG1-DT, FRG1BP, FRG1CP, FRG1FP, FRG1HP, FRG1JP, FRMD3, FRMD3-AS1, FRMD4A, FRMD4B, FRMD5, FRMD6,
FRMD6-AS1, FRMD8, FRMPD1, FRMPD4, FRRS1, FRRS1L, FRS2, FRS3, FRY, FRYL, FRZB, FSAF1, FSCN1, FSCN2, FSD1, FSD1L, FSIP1, FSIP2, FST, FSTL1, FSTL3, FSTL4, FSTL5, FTCD, FTCDNL1,
FTH1, FTH1P22, FTL, FTO, FTSJ1, FTSJ3, FTX, FUBP1, FUBP3, FUCA2, FUNDC1, FUNDC2, FUOM, FURIN, FUS, FUT4, FUT7, FUT8, FUT9, FUZ, FXN, FXR1, FXR2, FXYD1, FXYD3,
FXYD5, FXYD6, FXYD6-FXYD2, FXYD7, FYCO1, FYN, FYRD1, FYTTD1, FZD1, FZD10, FZD10-AS1, FZD2, FZD3, FZD4, FZD4-DT, FZD5, FZD6, FZD7, FZD8, FZD9, FZR1, G0S2, G2E3, G3BP1, G3BP2,
G6PC3, G6PD, GAA, GAB1, GAB2, GAB4, GABARAP, GABARAPL1, GABARAPL2, GABBR1, GABBR2, GABPA, GABPB1, GABPB2, GABRA1, GABRA2, GABRA4, GABRA5, GABRA6, GABRB1, GABRB2, GABRB3, GABRD, GABRE, GABRG3,
GABRQ, GACAT2, GAD1, GAD2, GADD45A, GADD45B, GADD45G, GADL1, GAK, GAL, GAL3ST1, GAL3ST3, GAL3ST4, GALC, GALE, GALK1, GALK2, GALM, GALNS, GALNT1, GALNT10, GALNT11, GALNT12, GALNT13, GALNT14,
GALNT16, GALNT17, GALNT18, GALNT2, GALNT3, GALNT4, GALNT6, GALNT7, GALNT7-DT, GALNT8, GALNT9, GALNTL6, GALR1, GALR2, GALT, GAMT, GANAB, GANC, GAPDH, GAPVD1, GAR1, GAR1-DT, GAREM1, GAREM2, GARIN5A,
GARNL3, GARRE1, GARS1, GART, GAS1, GAS1RR, GAS2, GAS2L1, GAS2L1P2, GAS2L2, GAS2L3, GAS5, GAS6, GAS6-DT, GAS7, GASK1A, GASK1B, GASK1B-AS1, GATA2, GATA3, GATA3-AS1, GATA4, GATA5, GATA6, GATA6-AS1,
GATAD2A, GATAD2B, GATB, GATC, GATD1, GATD1-DT, GATM, GBA1, GBA1LP, GBA2, GBGT1, GBP5, GBP7, GBX1, GBX2, GBX2-AS1, GCA, GCAT, GCAWKR, GCC1, GCC2, GCC2-AS1, GCDH, GCFC2, GCGR,
GCH1, GCHFR, GCK, GCLC, GCLM, GCM2, GCN1, GCNT1, GCNT2, GCOM1, GCSAML, GCSH, GCSIR, GDA, GDAP1, GDAP1L1, GDAP2, GDE1, GDF1, GDF10, GDF11, GDF15, GDF5, GDF6, GDF7,
GDF9, GDI1, GDI2, GDNF, GDPD1, GDPD3, GDPD5, GDPGP1, GEM, GEMIN2, GEMIN4, GEMIN6, GEMIN7, GEMIN8, GEN1, GET1, GET3, GET4, GFAP, GFER, GFI1, GFI1B, GFM1, GFM2, GFOD1,
GFOD2, GFOD3P, GFPT1, GFPT2, GFRA1, GFRA2, GFRA3, GFUS, GFY, GGA1, GGA2, GGA3, GGACT, GGCT, GGCTP1, GGCX, GGH, GGN, GGNBP2, GGPS1, GGT6, GGT7, GGTA1, GHDC, GHET1,
GHR, GHRHR, GID4, GID8, GIGYF1, GIGYF2, GIHCG, GIMAP1-GIMAP5, GIMAP5, GIN1, GINM1, GINS1, GINS2, GINS3, GINS4, GIPC1, GIPC2, GIPC3, GIPR, GIT1, GIT2, GJA3, GJA4, GJB2, GJB3,
GJB6, GJC1, GJC3, GJD2, GJD2-DT, GJD4-AS1, GK, GK2, GK5, GKAP1, GLB1, GLB1L, GLB1L2, GLB1L3, GLCCI1, GLCE, GLDC, GLDN, GLG1, GLI1, GLI2, GLI3, GLI4, GLIDR, GLIPR1L1,
GLIPR1L2, GLIPR2, GLIS1, GLIS2-AS1, GLIS3, GLMN, GLMP, GLO1, GLOD4, GLOD5, GLP1R, GLRA3, GLRB, GLRX, GLRX2, GLRX3, GLRX5, GLS, GLS2, GLT1D1, GLT8D1, GLT8D2, GLTC1, GLTP, GLUD1,
GLUD1P2, GLUD1P3, GLUD2, GLUL, GLYATL1, GLYCTK, GLYR1, GM2A, GMCL1, GMDS, GMDS-DT, GMEB1, GMEB2, GMFB, GMFG, GMIP, GMNC, GMNN, GMPPA, GMPPB, GMPR, GMPS, GNA11, GNA13, GNA14,
GNA15, GNAI1, GNAI2, GNAI3, GNAL, GNAO1, GNAO1-DT, GNAQ, GNAS, GNAS-AS1, GNAT1, GNAT2, GNAZ, GNB1, GNB1-DT, GNB1L, GNB2, GNB4, GNB5, GNE, GNG10, GNG11, GNG12, GNG12-AS1, GNG2,
GNG4, GNG5, GNG7, GNG8, GNGT2, GNL1, GNL2, GNL3, GNL3L, GNMT, GNPAT, GNPDA1, GNPDA2, GNPNAT1, GNPTAB, GNPTG, GNRHR2, GOLGA1, GOLGA2, GOLGA2P10, GOLGA2P5, GOLGA3, GOLGA4, GOLGA7, GOLGA7B,
GOLGA7B-DT, GOLGA8A, GOLGA8B, GOLGB1, GOLIM4, GOLM1, GOLM2, GOLPH3, GOLPH3L, GOLT1A, GOLT1B, GON4L, GON7, GOPC, GORAB, GORAB-AS1, GORASP1, GORASP2, GOSR1, GOSR2, GOT1, GOT1-DT, GOT2, GP1BB, GP6,
GP9, GPAA1, GPALPP1, GPAM, GPANK1, GPAT3, GPAT4, GPATCH1, GPATCH11, GPATCH2, GPATCH2L, GPATCH4, GPATCH8, GPBP1, GPBP1L1, GPC1, GPC1-AS1, GPC2, GPC3, GPC4, GPC5, GPCPD1, GPD1L, GPD2, GPER1,
GPHN, GPHRA, GPHRB, GPI, GPLD1, GPM6A, GPM6B, GPN1, GPN2, GPN3, GPNMB, GPR101, GPR107, GPR108, GPR12, GPR132, GPR135, GPR137, GPR137B, GPR137C, GPR139, GPR143, GPR146, GPR153, GPR155,
GPR156, GPR157, GPR158, GPR160, GPR161, GPR162, GPR173, GPR176, GPR176-DT, GPR180, GPR19, GPR199P, GPR27, GPR3, GPR35, GPR37, GPR39, GPR4, GPR50, GPR50-AS1, GPR55, GPR63, GPR68, GPR83, GPR85,
GPR89P, GPRASP1, GPRASP2, GPRASP3, GPRC5A, GPRC5B, GPRC5C, GPRC5D, GPRIN1, GPRIN2, GPRIN3, GPS1, GPS2, GPS2P2, GPSM1, GPSM2, GPSM3, GPT, GPT2, GPX1, GPX3, GPX4, GPX7, GPX8, GRAMD1A,
GRAMD1B, GRAMD1C, GRAMD2A, GRAMD2B, GRAMD4, GRB10, GRB14, GRB2, GRB7, GREB1, GREB1L, GREB1L-DT, GREM1, GREM1-AS1, GREM2, GRHL1, GRHL2, GRHL2-DT, GRHL3, GRHPR, GRIA2, GRIA4, GRID1, GRID2, GRID2IP,
GRIFIN, GRIK1, GRIK3, GRIK4, GRIK5, GRIN1, GRIN2A, GRIN2B, GRIN2C, GRIN2D, GRIN3B, GRINA, GRIPAP1, GRK2, GRK3, GRK3-AS1, GRK4, GRK5, GRK6, GRM1, GRM3, GRM4, GRM5, GRM5P1, GRM7,
GRM8, GRN, GRP, GRPEL1, GRPEL2, GRSF1, GRTP1, GRWD1, GS1-24F4.2, GSAP, GSC2, GSDMA, GSDMD, GSDME, GSE1, GSEC, GSG1L, GSK3A, GSK3B, GSK3B-DT, GSKIP, GSN, GSPT1, GSPT2, GSR,
GSS, GSTA4, GSTCD, GSTK1, GSTM1, GSTM2, GSTM3, GSTM4, GSTM5, GSTO1, GSTO2, GSTP1, GSTZ1, GSX1, GSX2, GTF2A1, GTF2A1-AS1, GTF2B, GTF2E2, GTF2F1, GTF2F2, GTF2H1, GTF2H2C, GTF2H3, GTF2H4,
GTF2H5, GTF2I, GTF2IP12, GTF2IP4, GTF2IRD1, GTF2IRD1P1, GTF3A, GTF3C1, GTF3C2, GTF3C2-AS2, GTF3C3, GTF3C4, GTF3C5, GTF3C6, GTPBP1, GTPBP2, GTPBP3, GTPBP4, GTPBP6, GTPBP8, GTSE1, GTSE1-DT, GTSF1, GUCA2A, GUCD1,
GUCY1A1, GUCY1A2, GUCY1B1, GUCY2D, GUF1, GUK1, GULP1, GUSB, GUSBP1, GUSBP11, GUSBP2, GUSBP5, GVQW3, GXYLT1, GXYLT2, GYG1, GYG2, GYG2P1, GYS1, GZF1, H1-0, H1-10, H1-2, H1-4, H1-9P,
H2AC10P, H2AC11, H2AC12, H2AC13, H2AC14, H2AC15, H2AC17, H2AC20, H2AC21, H2AC25, H2AC4, H2AC6, H2AC7, H2AC8, H2AJ, H2AZ1, H2AZ2, H2AZ2-DT, H2BC10, H2BC11, H2BC12, H2BC15, H2BC17, H2BC18, H2BC21,
H2BC26, H2BC27P, H2BC3, H2BC4, H2BC5, H2BC7, H2BC8, H2BP1, H3-3A, H3-3B, H3C10, H3C11, H3C12, H3C7, H3C8, H3C9P, H3P1, H3P34, H4C1, H4C11, H4C13, H4C16, H4C2, H4C3, H4C4,
H4C6, H4C8, H6PD, HAAO, HABP4, HACD1, HACD2, HACD3, HACD4, HACE1, HACL1, HACL2, HADH, HADHA, HADHB, HAGH, HAGHL, HAGLR, HAND1, HAND2, HAND2-AS1, HAP1, HAPLN1, HAPLN3, HAPLN4,
HAPSTR1, HAPSTR2, HAR1B, HARBI1, HARS1, HARS2, HAS1, HAS2, HAS2-AS1, HAS3, HASPIN, HAT1, HAUS1, HAUS2, HAUS3, HAUS4, HAUS5, HAUS5-DT, HAUS6, HAUS7, HAUS8, HAVCR2, HAX1, HBA1, HBAP1,
HBEGF, HBM, HBP1, HBQ1, HBS1L, HCCS, HCCS-DT, HCFC1, HCFC1-AS1, HCFC1R1, HCFC2, HCG11, HCG18, HCG25, HCG27, HCG9, HCK, HCN1, HCN2, HCN3, HCN4, HCP5, HCRTR1, HDAC1, HDAC10,
HDAC11, HDAC11-AS1, HDAC2, HDAC3, HDAC4, HDAC4-AS1, HDAC5, HDAC6, HDAC7, HDAC8, HDAC9, HDDC2, HDDC3, HDGF, HDGFL2, HDGFL3, HDHD2, HDHD3, HDHD5, HDHD5-AS1, HDIP1, HDLBP, HEATR1, HEATR4, HEATR5A,
HEATR5A-DT, HEATR5B, HEATR6, HEBP1, HEBP2, HECA, HECTD1, HECTD2, HECTD3, HECTD4, HECW1, HECW2, HEG1, HEIH, HELB, HELLS, HELQ, HELZ, HELZ2, HEMGN, HEMK1, HEMK2, HENMT1, HERC1, HERC2P2,
HERC3, HERC4, HERC5, HERC6, HERPUD1, HERPUD2, HERPUD2-AS1, HES2, HES3, HES4, HES5, HES6, HESX1, HEXA, HEXA-AS1, HEXB, HEXD, HEXIM1, HEXIM2, HEXIM2-AS2, HEY1, HEY2, HEY2-AS1, HEYL, HFE,
HFM1, HGFAC, HGH1, HGS, HGSNAT, HHAT, HHEX, HHIP, HHIP-AS1, HHIPL1, HIBADH, HIBCH, HIC1, HIC2, HID1, HIF1A, HIF1A-AS3, HIF1AN, HIGD1A, HIGD2A, HIGD2B, HIKESHI, HILPDA, HILPDA-AS1, HINFP,
HINT1, HINT2, HINT3, HIP1, HIP1R, HIPK1, HIPK1-AS1, HIPK2, HIPK3, HIRA, HIRIP3, HIST1H3B, HIST2H2BB, HIVEP1, HIVEP2, HIVEP3, HJURP, HJV, HK1, HK2, HK2-DT, HKDC1, HLA-A, HLA-B, HLA-C,
HLA-DMA, HLA-DOA, HLA-DPA1, HLA-DPB1, HLA-F, HLA-F-AS1, HLA-G, HLA-H, HLA-J, HLA-K, HLA-V, HLCS, HLCS-AS1, HLF, HLTF, HLTF-AS1, HLX, HLX-AS1, HM13, HM13-AS1, HMBOX1, HMBS, HMCES, HMCN1, HMCN2,
HMG20A, HMG20B, HMGA1, HMGA2, HMGA2-AS1, HMGB1, HMGB2, HMGB3, HMGB3P22, HMGCL, HMGCLL1, HMGCR, HMGCS1, HMGN1, HMGN1P9, HMGN2, HMGN3, HMGN4, HMGN5, HMGXB3, HMGXB4, HMMR, HMOX1, HMOX2, HMSD,
HMX1, HMX3, HNF4G, HNMT, HNRNPA0, HNRNPA1, HNRNPA2B1, HNRNPA3, HNRNPA3P16, HNRNPAB, HNRNPD, HNRNPDL, HNRNPF, HNRNPH1, HNRNPH2, HNRNPH3, HNRNPK, HNRNPKP3, HNRNPL, HNRNPLL, HNRNPM, HNRNPR, HNRNPU, HNRNPUL1, HNRNPUL2,
HNRNPUL2-BSCL2, HOATZ, HOMER1, HOMER2, HOMER3, HOMEZ, HOOK1, HOOK2, HOOK3, HOPX, HORMAD2, HORMAD2-AS1, HOTAIR, HOTAIRM1, HOXA-AS3, HOXA1, HOXA10, HOXA10-AS, HOXA10-HOXA9, HOXA11, HOXA11-AS, HOXA13, HOXA2, HOXA3, HOXA4,
HOXA5, HOXA6, HOXA7, HOXA9, HOXB-AS1, HOXB-AS3, HOXB2, HOXB3, HOXB5, HOXB6, HOXB7, HOXB8, HOXB9, HOXC-AS1, HOXC-AS2, HOXC10, HOXC13, HOXC13-AS, HOXC4, HOXC5, HOXC8, HOXC9, HOXD1, HOXD10, HOXD11,
HOXD12, HOXD13, HOXD3, HOXD4, HOXD8, HOXD9, HP1BP3, HPCA, HPCAL1, HPCAL4, HPF1, HPGD, HPN, HPRT1, HPS1, HPS3, HPS4, HPS5, HPS6, HPSE, HPSE2, HR, HRAS, HRH1, HRH2,
HRH3, HRK, HROB, HS1BP3, HS2ST1, HS3ST1, HS3ST2, HS3ST3A1, HS3ST4, HS3ST5, HS3ST6, HS6ST1, HS6ST3, HSBP1, HSBP1L1, HSCB, HSD11B1-AS1, HSD11B1L, HSD11B2, HSD17B1, HSD17B1-AS1, HSD17B10, HSD17B11, HSD17B12, HSD17B14,
HSD17B4, HSD17B6, HSD17B7, HSD3B7, HSD52, HSDL1, HSDL2, HSF1, HSF2BP, HSF4, HSF5, HSH2D, HSP90AA1, HSP90AB1, HSP90B1, HSPA12A, HSPA12B, HSPA13, HSPA14, HSPA1A, HSPA1B, HSPA1L, HSPA2, HSPA2-AS1, HSPA4,
HSPA4L, HSPA5, HSPA5-DT, HSPA6, HSPA7, HSPA8, HSPA9, HSPB1, HSPB2-C11orf52, HSPB3, HSPB6, HSPB8, HSPB9, HSPBAP1, HSPBP1, HSPD1, HSPE1, HSPE1-MOB4, HSPG2, HSPH1, HTATIP2, HTATSF1, HTD2, HTR1B, HTR2A,
HTR4, HTR5A, HTR6, HTR7, HTR7P1, HTRA1, HTRA2, HTRA3, HTRA4, HTT, HTT-AS, HUNK, HUS1, HUWE1, HVCN1, HYAL2, HYAL3, HYDIN, HYI, HYI-AS1, HYKK, HYLS1, HYMAI, HYOU1, HYPK,
IAH1, IARS1, IBA57, IBA57-DT, IBTK, ICA1, ICA1L, ICAM1, ICAM2, ICAM3, ICAM4, ICAM4-AS1, ICAM5, ICE1, ICE2, ICMT, ICMT-DT, ID1, ID2, ID2-AS1, ID3, ID4, IDE, IDH1, IDH1-AS1,
IDH2, IDH3A, IDH3B, IDH3G, IDI1, IDNK, IDO1, IDS, IDUA, IER2, IER3, IER3IP1, IER5, IER5L, IFFO1, IFFO2, IFI16, IFI27L1, IFI27L2, IFI30, IFIH1, IFIT5, IFITM1, IFITM10, IFITM2,
IFITM3, IFNAR1, IFNAR2, IFNGR2, IFNL4P1, IFNLR1, IFRD1, IFRD2, IFT122, IFT140, IFT172, IFT20, IFT22, IFT25, IFT27, IFT38, IFT43, IFT46, IFT52, IFT54, IFT56, IFT57, IFT70A, IFT70B, IFT74,
IFT80, IFT88, IFTAP, IGBP1, IGDCC3, IGDCC4, IGF1R, IGF2, IGF2-AS, IGF2BP1, IGF2BP2, IGF2BP3, IGF2R, IGFBP2, IGFBP3, IGFBP4, IGFBP5, IGFBP6, IGFBP7, IGFBP7-AS1, IGFBPL1, IGFL4, IGFLR1, IGHA1, IGHD1-26,
IGHD1-7, IGHD2-2, IGHD2-8, IGHD4-11, IGHD6-25, IGHD6-6, IGHJ2P, IGHJ3, IGHJ3P, IGHJ4, IGHJ5, IGHMBP2, IGHV1-2, IGHV3-63, IGHVII-60-1, IGLL1, IGLON5, IGLV1-40, IGLV1-47, IGLV2-23, IGLVI-70, IGSF11, IGSF21, IGSF22, IGSF3,
IGSF8, IGSF9, IGSF9B, IHH, IHO1, IK, IKBIP, IKBKB, IKBKB-DT, IKBKE, IKBKG, IKZF1, IKZF2, IKZF3, IKZF4, IKZF5, IL10RA, IL10RB, IL11, IL11RA, IL12A, IL12A-AS1, IL12B, IL12RB1, IL12RB2,
IL13, IL13RA1, IL15, IL15RA, IL17C, IL17D, IL17RA, IL17RB, IL17RC, IL17RD, IL17RE, IL17REL, IL18R1, IL1R1, IL1RAP, IL20RA, IL21R, IL23A, IL27, IL2RA, IL2RB, IL31, IL34, IL36G, IL36R,
IL4I1, IL4R, IL5, IL5RA, IL6, IL6R, IL6ST, IL6ST-DT, IL7, IL9RP2, ILDR1, ILDR2, ILF2, ILF3, ILF3-DT, ILK, ILRUN, ILRUN-AS1, IMMP1L, IMMP2L, IMMT, IMP3, IMP4, IMPA1, IMPA2,
IMPACT, IMPDH1, IMPDH2, IMPG1, INA, INAFM1, INAFM2, INAVA, INCA1, INCENP, INF2, ING1, ING2, ING2-DT, ING3, ING5, INGX, INHA, INHBA, INHBB, INIP, INKA1, INKA2, INKA2-AS1, INO80,
INO80C, INO80D, INO80E, INPP1, INPP4A, INPP4B, INPP5A, INPP5B, INPP5D, INPP5F, INPP5J, INPP5K, INPPL1, INSC, INSIG1, INSIG1-DT, INSIG2, INSL3, INSM1, INSM2, INSR, INSRR, INSYN1, INSYN2A, INTS1,
INTS10, INTS11, INTS12, INTS13, INTS14, INTS15, INTS2, INTS3, INTS4, INTS4P1, INTS5, INTS6, INTS6-AS1, INTS6L, INTS6L-AS1, INTS7, INTS8, INTS9, INTU, INVS, IP6K1, IP6K2, IPMK, IPO11, IPO13,
IPO4, IPO5, IPO7, IPO8, IPO9, IPO9-AS1, IQANK1, IQCB1, IQCC, IQCE, IQCH, IQCH-AS1, IQCK, IQCN, IQGAP1, IQGAP2, IQGAP3, IQSEC1, IQSEC2, IQSEC3, IQSEC3P3, IQUB, IRAG1, IRAG1-AS1, IRAK1,
IRAK1BP1, IRAK3, IRAK4, IREB2, IRF1, IRF2, IRF2-DT, IRF2BP1, IRF2BP2, IRF2BPL, IRF3, IRF4, IRF5, IRF6, IRF7, IRF8, IRGM, IRGQ, IRS1, IRS2, IRS4, IRX1, IRX3, IRX4, IRX4-DT,
IRX5, IRX6, ISCA1, ISCA2, ISG15, ISG20, ISG20L2, ISL1, ISL1-DT, ISL2, ISLR2, ISLR2-AS1, ISM1, ISM2, ISOC1, ISOC2, IST1, ISY1, ISY1-RAB43, ISYNA1, ITCH, ITFG1, ITFG2, ITFG2-AS1, ITGA1,
ITGA11, ITGA2, ITGA2B, ITGA3, ITGA4, ITGA5, ITGA6, ITGA7, ITGA8, ITGA9, ITGA9-AS1, ITGAE, ITGAL, ITGAM, ITGAV, ITGB1, ITGB1-DT, ITGB1BP1, ITGB2, ITGB2-AS1, ITGB3, ITGB3BP, ITGB4, ITGB5, ITGB7,
ITGB8, ITGB8-AS1, ITGBL1, ITIH1, ITIH3, ITIH4, ITIH5, ITK, ITM2A, ITM2B, ITM2C, ITPA, ITPK1, ITPKA, ITPKB, ITPKC, ITPR1, ITPR1-DT, ITPR2, ITPR3, ITPRID2, ITPRIP, ITPRIPL1, ITPRIPL2, ITSN1,
ITSN2, IVD, IVNS1ABP, IWS1, IZUMO1, IZUMO4, JADE1, JADE2, JADE3, JAG1, JAG2, JAGN1, JAK1, JAK2, JAK3, JAKMIP1, JAKMIP1-DT, JAKMIP2, JAM2, JAM3, JARID2, JARID2-AS1, JAZF1, JCAD, JDP2,
JHY, JKAMP, JMJD1C, JMJD1C-AS1, JMJD4, JMJD4P1, JMJD6, JMJD7, JMJD7-PLA2G4B, JMJD8, JMY, JOSD1, JOSD2, JPH1, JPH2, JPH3, JPH4, JPT1, JPT2, JPX, JRK, JRKL, JSRP1, JTB, JTB-DT,
JUN, JUNB, JUND, JUP, KANK1, KANK2, KANK3, KANK4, KANSL1, KANSL1-AS1, KANSL1L, KANSL2, KANSL3, KANTR, KARS1, KARS1P2, KASH5, KAT14, KAT2A, KAT2B, KAT5, KAT6A, KAT6B, KAT7, KAT8,
KATNA1, KATNAL1, KATNAL2, KATNB1, KATNBL1, KATNIP, KAZALD1, KAZALD1-DT, KAZN, KBTBD11, KBTBD11-AS1, KBTBD11-OT1, KBTBD12, KBTBD2, KBTBD3, KBTBD4, KBTBD6, KBTBD6-DT, KBTBD7, KBTBD8, KCMF1, KCNA1, KCNA2, KCNA3, KCNA4,
KCNA5, KCNA6, KCNA6-AS1, KCNA7, KCNAB1, KCNAB2, KCNAB3, KCNB1, KCNB2, KCNC1, KCNC3, KCNC4, KCNC4-DT, KCND1, KCND2, KCND3, KCNE3, KCNE4, KCNE5, KCNF1, KCNG1, KCNG2, KCNG3, KCNH1, KCNH2,
KCNH3, KCNH4, KCNH5, KCNH6, KCNH8, KCNIP1, KCNIP1-AS1, KCNIP1-OT1, KCNIP2, KCNIP2-AS1, KCNIP3, KCNIP4, KCNJ10, KCNJ11, KCNJ2, KCNJ3, KCNJ4, KCNJ5, KCNJ5-AS1, KCNJ6, KCNJ8, KCNK1, KCNK10, KCNK12, KCNK13,
KCNK2, KCNK3, KCNK4, KCNK4-CATSPERZ, KCNK5, KCNK6, KCNK9, KCNMA1, KCNMB3, KCNMB4, KCNN1, KCNN2, KCNN3, KCNN4, KCNQ1, KCNQ1-AS1, KCNQ1DN, KCNQ1OT1, KCNQ2, KCNQ3, KCNQ4, KCNQ5, KCNS1, KCNS2, KCNS3,
KCNT1, KCNT2, KCNV1, KCP, KCTD1, KCTD10, KCTD11, KCTD12, KCTD13, KCTD15, KCTD16, KCTD17, KCTD18, KCTD19, KCTD2, KCTD20, KCTD21, KCTD21-AS1, KCTD3, KCTD5, KCTD6, KCTD7, KCTD8, KCTD9, KDELR1,
KDELR2, KDELR3, KDF1, KDM1A, KDM1B, KDM2A, KDM2B, KDM3A, KDM3B, KDM4A, KDM4B, KDM4C, KDM4D, KDM5A, KDM5B, KDM5C, KDM6A, KDM6B, KDM7A, KDM7A-DT, KDM8, KDR, KDSR, KDSR-DT, KEAP1,
KGD4, KHDC1, KHDC1-AS1, KHDC3L, KHDC4, KHDRBS1, KHDRBS2, KHDRBS3, KHK, KHNYN, KHSRP, KIAA0040, KIAA0087, KIAA0232, KIAA0319, KIAA0319L, KIAA0586, KIAA0753, KIAA0825, KIAA0930, KIAA1143, KIAA1191, KIAA1191P2, KIAA1210, KIAA1217,
KIAA1328, KIAA1549, KIAA1586, KIAA1614, KIAA1671, KIAA1958, KIAA2013, KIAA2013P1, KICS2, KIDINS220, KIF11, KIF12, KIF13A, KIF13B, KIF14, KIF15, KIF16B, KIF17, KIF18A, KIF18B, KIF19, KIF1A, KIF1B, KIF1C, KIF20A,
KIF20B, KIF21A, KIF21B, KIF22, KIF23, KIF23-AS1, KIF26A, KIF26B, KIF26B-AS1, KIF27, KIF2A, KIF2C, KIF3A, KIF3B, KIF3C, KIF4A, KIF5A, KIF5B, KIF7, KIF9, KIFAP3, KIFBP, KIFC1, KIFC2, KIFC3,
KIN, KIRREL1, KIRREL2, KIRREL3, KIRREL3-AS3, KISS1, KISS1R, KIT, KITLG, KIZ, KL, KLC1, KLC2, KLC3, KLC4, KLF1, KLF10, KLF11, KLF13, KLF14, KLF15, KLF16, KLF2, KLF2-DT, KLF2P2,
KLF3, KLF4, KLF5, KLF6, KLF7, KLF8, KLHDC1, KLHDC10, KLHDC2, KLHDC3, KLHDC4, KLHDC8A, KLHDC8B, KLHDC9, KLHL11, KLHL12, KLHL13, KLHL14, KLHL17, KLHL18, KLHL2, KLHL20, KLHL21, KLHL22, KLHL24,
KLHL25, KLHL26, KLHL27, KLHL28, KLHL29, KLHL3, KLHL30, KLHL32, KLHL34, KLHL35, KLHL36, KLHL42, KLHL5, KLHL7, KLHL8, KLHL9, KLK1, KLK10, KLK13, KLK4, KLLN, KLRG1, KMO, KMT2A, KMT2B,
KMT2C, KMT2D, KMT2E, KMT5A, KMT5AP2, KMT5B, KMT5C, KNDC1, KNL1, KNOP1, KNSTRN, KPNA1, KPNA2, KPNA3, KPNA4, KPNA5, KPNB1, KPNB1-DT, KPTN, KRABD2, KRABD3, KRABD4, KRAS, KRCC1, KREMEN1,
KREMEN2, KRIT1, KRR1, KRT10, KRT10-AS1, KRT17, KRT18, KRT18P55, KRT19, KRT42P, KRT7, KRT72, KRT73-AS1, KRT8, KRT87P, KRT8P10, KRT8P12, KRT8P41, KRT8P47, KRTAP1-4, KRTAP10-1, KRTAP10-4, KRTAP10-6, KRTAP12-5P, KRTAP16-1,
KRTAP5-5, KRTAP5-AS1, KRTAP9-6, KRTCAP2, KRTCAP3, KRTDAP, KSR1, KSR2, KTN1, KTN1-AS1, KXD1, KY, KYAT1, KYAT3, L1CAM, L2HGDH, L3HYPDH, L3MBTL1, L3MBTL2, L3MBTL3, L3MBTL4, LACC1, LACTB, LACTB2, LACTB2-AS1,
LAD1, LAG3, LAGE3, LAIR1, LAMA1, LAMA2, LAMA3, LAMA4, LAMA5, LAMB1, LAMB2, LAMC1, LAMC2, LAMC3, LAMP1, LAMP3, LAMP5-AS1, LAMTOR1, LAMTOR2, LAMTOR3, LAMTOR4, LAMTOR5, LAMTOR5-AS1, LANCL2, LANCL3,
LAP3, LAPTM4A, LAPTM4B, LARGE1, LARGE1-AS1, LARGE2, LARP1, LARP1B, LARP1BP1, LARP4, LARP4B, LARP4B-DT, LARP6, LARP7, LARS1, LARS2, LAS1L, LASP1, LAT, LAT2, LATS1, LATS2, LAYN, LBH, LBHD1,
LBHD2, LBR, LBX1, LBX1-AS1, LBX2, LCA5, LCA5L, LCDR, LCE1D, LCE3A, LCIIAR, LCK, LCLAT1, LCMT1, LCMT1-AS1, LCMT2, LCN10, LCN6, LCN8, LCOR, LCORL, LCP1, LDAF1, LDAH, LDB1,
LDB3, LDHA, LDHB, LDHC, LDLR, LDLRAD3, LDLRAD4, LDLRAP1, LDOC1, LEF1, LEF1-AS1, LEFTY1, LEKR1, LEMD1, LEMD2, LEMD3, LENEP, LENG1, LENG8, LENG8-AS1, LENG9, LEP, LEPR, LEPROT, LEPROTL1,
LETM1, LETM2, LETMD1, LETR1, LFNG, LGALS1, LGALS3, LGALS3BP, LGALS8, LGALS9, LGALS9C, LGALSL, LGI2, LGI3, LGI4, LGMN, LGR4, LGR4-AS1, LGR5, LGR6, LHB, LHCGR, LHFPL2, LHFPL3, LHFPL5,
LHFPL6, LHPP, LHX1, LHX1-DT, LHX2, LHX2-AS1, LHX3, LHX4, LHX5, LHX6, LHX9, LIAS, LIAT1, LIF, LIF-AS2, LIFR, LIFR-AS1, LIG1, LIG3, LIG4, LILRB1, LILRB3, LILRB5, LIMA1, LIMCH1,
LIMD1, LIMD2, LIME1, LIMK1, LIMK2, LIMS1, LIMS2, LIN28B, LIN28B-AS1, LIN37, LIN52, LIN54, LIN7A, LIN7B, LIN7C, LIN9, LINC-PINT, LINC00028, LINC00173, LINC00229, LINC00237, LINC00240, LINC00304, LINC00327, LINC00336,
LINC00355, LINC00397, LINC00454, LINC00466, LINC00467, LINC00471, LINC00472, LINC00473, LINC00487, LINC00506, LINC00540, LINC00543, LINC00554, LINC00574, LINC00602, LINC00605, LINC00612, LINC00620, LINC00629, LINC00652, LINC00654, LINC00658, LINC00659, LINC00662, LINC00664,
LINC00665, LINC00667, LINC00680, LINC00682, LINC00685, LINC00847, LINC00852, LINC00853, LINC00857, LINC00858, LINC00861, LINC00863, LINC00869, LINC00877, LINC00879, LINC00881, LINC00886, LINC00898, LINC00904, LINC00908, LINC00910, LINC00917, LINC00926, LINC00933, LINC00937,
LINC00941, LINC00954, LINC00957, LINC00960, LINC01003, LINC01011, LINC01012, LINC01016, LINC01018, LINC01022, LINC01082, LINC01089, LINC01091, LINC01093, LINC01097, LINC01102, LINC01115, LINC01116, LINC01117, LINC01124, LINC01126, LINC01128, LINC01132, LINC01134, LINC01140,
LINC01143, LINC01144, LINC01145, LINC01149, LINC01159, LINC01168, LINC01203, LINC01210, LINC01229, LINC01231, LINC01235, LINC01260, LINC01264, LINC01266, LINC01270, LINC01273, LINC01275, LINC01278, LINC01280, LINC01285, LINC01305, LINC01315, LINC01322, LINC01336, LINC01342,
LINC01347, LINC01353, LINC01356, LINC01359, LINC01376, LINC01391, LINC01409, LINC01410, LINC01414, LINC01431, LINC01446, LINC01451, LINC01460, LINC01465, LINC01483, LINC01503, LINC01511, LINC01547, LINC01551, LINC01558, LINC01562, LINC01569, LINC01572, LINC01574, LINC01586,
LINC01600, LINC01606, LINC01607, LINC01623, LINC01635, LINC01664, LINC01671, LINC01679, LINC01682, LINC01686, LINC01694, LINC01703, LINC01730, LINC01738, LINC01750, LINC01770, LINC01775, LINC01778, LINC01779, LINC01780, LINC01783, LINC01806, LINC01807, LINC01819, LINC01833
